Relations of Homo sapiens BBS1 in MSigDB transcription factor motif sets, through Pathway Commons

BBS1 has its expression controlled by CDX2; RFX1; STAT5A; STAT5B; ZIC2.